Organism: Macaca mulatta
Source: Gene Ontology annotations
Aspect: biological process
Evidence codes: IBA biological aspect of ancestor

Genes annotated directly: involved in, IBA (8):
ABT1, NOP9, PDCD11, RCL1, TBL3, UTP18, UTP20, UTP23

GO term: endonucleolytic cleavage in 5'-ETS of tricistronic rRNA transcript (SSU-rRNA, 5.8S rRNA, LSU-rRNA)
Endonucleolytic cleavage within the 5'-External Transcribed Spacer (ETS) of a tricistronic rRNA transcript that contains the Small Subunit (SSU) rRNA, the 5.8S rRNA, and the Large Subunit (LSU) rRNA in that order from 5' to 3' along the primary transcript. Endonucleolytic cleavage within the 5'-ETS of the pre-RNA is conserved as one of the early steps of rRNA processing in all eukaryotes, but the specific position of cleavage is variable.
Identifier: GO:0000480
Parent terms: is a endonucleolytic cleavage of tricistronic rRNA transcript (SSU-rRNA, 5.8S rRNA, LSU-rRNA); part of maturation of SSU-rRNA from tricistronic rRNA transcript (SSU-rRNA, 5.8S rRNA, LSU-rRNA)
